microRNA set: EIF2AK4
Species: Homo sapiens
Database: miEAA, NPInter mature

microRNAs (44):
hsa-miR-194-5p, hsa-miR-34c-3p, hsa-miR-30a-3p, hsa-miR-665, hsa-miR-195-3p, hsa-miR-548s, hsa-miR-4289, hsa-miR-30d-3p, hsa-miR-10b-3p, hsa-miR-1323, hsa-miR-193a-3p, hsa-miR-513b-5p, hsa-miR-296-3p, hsa-miR-193b-3p, hsa-miR-497-3p, hsa-miR-500a-3p, hsa-miR-302a-3p, hsa-miR-449a, hsa-miR-1291, hsa-miR-335-3p, hsa-miR-370-3p, hsa-miR-4308, hsa-miR-15a-3p, hsa-miR-449b-3p, hsa-miR-145-3p,
hsa-miR-1207-3p, hsa-miR-424-3p, hsa-miR-221-3p, hsa-miR-328-3p, hsa-miR-15b-3p, hsa-miR-6893-3p, hsa-miR-628-3p, hsa-miR-922, hsa-miR-376c-3p, hsa-miR-194-3p, hsa-miR-1224-3p, hsa-miR-27b-3p, hsa-miR-3130-3p, hsa-miR-3126-3p, hsa-miR-590-3p, hsa-miR-21-3p, hsa-miR-34a-3p, hsa-miR-31-3p, hsa-miR-16-1-3p
